Relations of Homo sapiens TIMP2 in MSigDB transcription factor motif sets, through Pathway Commons

TIMP2 has its expression controlled by MEF2A.